gamma-aminobutyric acid receptor clustering
Mus musculus, Gene Ontology annotations

The receptor clustering process in which gamma-aminobutyric acid (GABA) receptors are localized to distinct domains in the cell membrane.

Identifier: GO:0097112
Synonyms: GABA receptor clustering
Parent terms: is a neurotransmitter-gated ion channel clustering; part of postsynaptic membrane organization
Aspect: biological process
Evidence codes: IBA biological aspect of ancestor; IDA direct assay; IGI genetic interaction; IMP mutant phenotype; ISO sequence orthology; ISS sequence or structural similarity

Genes annotated directly (6):
- Gphn (gephyrin): acts upstream of or within, IGI with Glra3, Glrb (occurs in hippocampus; occurs in dendrite; has input PR:000044498) PMID:19723286; IGI with Glra3, Glrb (occurs in hippocampus; occurs in dendrite; has input Glra3) PMID:19723286 | involved in, ISS; IBA; ISO
- Glrb (glycine receptor, beta subunit): acts upstream of or within, IGI with Glra3 (occurs in hippocampal neuron; occurs in dendrite; has input PR:000044498) PMID:19723286; IGI with Glra3 (occurs in hippocampal neuron; occurs in dendrite; has input Glra3) PMID:19723286
- Nrxn1 (neurexin I): involved in, IDA PMID:15620359
- Lhfpl4 (lipoma HMGIC fusion partner-like protein 4): involved in, IMP PMID:28279354; IMP PMID:28978485; IBA
- Shisa7 (shisa family member 7): involved in, IDA PMID:31601770; IBA
- Zdhhc12 (zinc finger, DHHC domain containing 12): acts upstream of or within, ISO
